leukocyte adhesion to vascular endothelial cell
Bos taurus, Gene Ontology annotations

The attachment of a leukocyte to vascular endothelial cell via adhesion molecules.

Identifier: GO:0061756
Parent terms: is a leukocyte cell-cell adhesion
Child terms with annotated genes: leukocyte tethering or rolling (10)
Aspect: biological process
Evidence codes: IEA electronic annotation

Genes annotated directly (1):
- ITGAM (integrin subunit alpha M): involved in, IEA

Further genes annotated to more specific terms (10):
ADD2, CX3CR1, GCNT1, ITGA4, ITGB7, JAM2, PODXL2, SELE, SELL, SELP
